cellular protein-containing complex assembly
Homo sapiens, miEAA, miRPathDB GO Biological process mature

microRNAs (41):
- hsa-miR-1-3p
- hsa-miR-16-5p
- hsa-miR-144-3p
- hsa-miR-149-5p
- hsa-miR-21-5p
- hsa-miR-744-5p
- hsa-miR-361-5p
- hsa-miR-484
- hsa-miR-18a-3p
- hsa-miR-193b-3p
- hsa-miR-448
- hsa-miR-3940-5p
- hsa-miR-23b-3p
- hsa-miR-205-5p
- hsa-miR-376c-3p
- hsa-miR-25-3p
- hsa-miR-92a-3p
- hsa-miR-18a-5p
- hsa-miR-760
- hsa-miR-221-3p
- hsa-miR-103a-3p
- hsa-miR-337-5p
- hsa-miR-296-3p
- hsa-miR-4766-5p
- hsa-miR-155-5p
- hsa-miR-99a-5p
- hsa-miR-582-5p
- hsa-miR-26a-5p
- hsa-miR-320c
- hsa-miR-34a-5p
- hsa-miR-6822-3p
- hsa-miR-31-5p
- hsa-let-7b-5p
- hsa-miR-4507
- hsa-miR-186-5p
- hsa-miR-652-3p
- hsa-miR-200a-3p
- hsa-miR-615-3p
- hsa-miR-100-5p
- hsa-miR-487a-3p
- hsa-miR-324-5p
